# Vasopressin Regulation of Water Homeostasis

Organism: Homo sapiens
Source: PathWhiz, Enrichment Map gene sets

Genes (8):
- ADCY2 (adenylate cyclase 2)
- AVPR2 (arginine vasopressin receptor 2)
- FSHR (follicle stimulating hormone receptor)
- GNAS (GNAS complex locus)
- GNB1 (G protein subunit beta 1)
- GNG12 (G protein subunit gamma 12)
- GNGT1 (G protein subunit gamma transducin 1)
- PRKACB (protein kinase cAMP-activated catalytic subunit beta)

Identifier: PW000447
